8-hydroxy-dADP phosphatase activity
Mus musculus, Gene Ontology annotations

Catalysis of the reaction: 8-hydroxy-dADP + H2O = 8-hydroxy-dAMP + phosphate.

Identifier: GO:0044717
Parent terms: is a nucleoside diphosphate phosphatase activity
Aspect: molecular function
Evidence codes: IEA electronic annotation; ISO sequence orthology; ISS sequence or structural similarity

Genes annotated directly (1):
- Nudt18 (nudix hydrolase 18): enables, ISS; IEA; ISO
